# L-asparagine transmembrane transporter activity

Organism: Danio rerio
Source: Gene Ontology annotations
Aspect: molecular function
Evidence codes: IBA biological aspect of ancestor; ISS sequence or structural similarity

Enables the transfer of L-asparagine from one side of a membrane to the other. L-asparagine is the L-enantiomer of alpha-aminosuccinamic acid.

Genes annotated directly (2):
- slc38a7 (solute carrier family 38 member 7): enables, IBA
- slc38a9 (solute carrier family 38 member 9): enables, ISS

Further genes annotated to more specific terms (1):
- slc38a2 (solute carrier family 38 member 2)

Identifier: GO:0015182
Parent terms: is a neutral L-amino acid transmembrane transporter activity; is a L-amino acid transmembrane transporter activity
Child terms with annotated genes: L-asparagine:sodium symporter activity (2)
